Organism: Rattus norvegicus
Source: Alliance of Genome Resources disease annotations
Evidence codes: IEA electronic annotation

Associated genes (18):
- Lyc2 (lysozyme C type 2): implicated via orthology, IEA based on LYZ (Hsa)
- Adipoq (adiponectin, C1Q and collagen domain containing): marker via orthology, IEA based on ADIPOQ (Hsa)
- Htt (huntingtin): implicated via orthology, IEA based on HTT (Hsa)
- Gcsam (germinal center-associated, signaling and motility): implicated via orthology, IEA based on GCSAM (Hsa)
- Got1 (glutamic-oxaloacetic transaminase 1): implicated via orthology, IEA based on GOT1 (Hsa)
- Lyz2 (lysozyme 2): implicated via orthology, IEA based on LYZ (Hsa)
- Iapp (islet amyloid polypeptide): implicated via orthology, IEA based on IAPP (Hsa)
- Tnf (tumor necrosis factor): marker via orthology, IEA based on TNF (Hsa)
- RGD1306474 (similar to RIKEN cDNA 9530003J23): implicated via orthology, IEA based on LYZ (Hsa)
- App (amyloid beta precursor protein): implicated via orthology, IEA based on APP (Hsa)
- Csf1 (colony stimulating factor 1): marker via orthology, IEA based on CSF1 (Hsa)
- Tnfrsf1a (TNF receptor superfamily member 1A): marker via orthology, IEA based on TNFRSF1A (Hsa)
- Trem1 (triggering receptor expressed on myeloid cells 1): marker via orthology, IEA based on TREM1 (Hsa)
- Il6 (interleukin 6): implicated via orthology, IEA based on IL6 (Hsa)
- Serpine1 (serpin family E member 1): implicated via orthology, IEA based on SERPINE1 (Hsa)
- Itm2b (integral membrane protein 2B): implicated via orthology, IEA based on ITM2B (Hsa)
- Ttr (transthyretin): implicated via orthology, IEA based on TTR (Hsa)
- Apcs (amyloid P component, serum): implicated via orthology, IEA based on APCS (Hsa)

Further genes annotated to more specific terms (24):
Clu Gsn Mmp3 Tgfbi Pola1 Ccr1l1 Il31ra Mmp2 Aqp4 B2m Cst3 Ccr1 Tacstd2 Mme Nlrp3 Mmp1 Gpnmb Aoc3 Fga Olr1 Apoe Mmp1b Osmr Il1rn

Disease: amyloidosis
A disease of metabolism that is characterized by extracellular tissue deposition of mis-folded amyloid fibrils built up by twisted protofilaments, deposited in the spaces between the cells of vital organs, causing disruption of organ tissue structure and function. These deposits may result in a wide range of clinical manifestations depending upon their type, location, and the amount of deposition.
Identifier: DOID:9120
Synonyms: amyloid disease; amyloidoses
Parent terms: is a Proteostasis Deficiencies
Child terms with annotated genes: Muckle-Wells syndrome (2); immunoglobulin light chain amyloidosis (4); Familial Amyloidosis (18); Amyloid Neuropathies (5); amyloidoma (4); cerebral amyloid angiopathy (9)
